# exosome

Organism: Homo sapiens
Source: Harmonizome dataset GeneRIF Biological Term Annotations
Set type: biological term
Association: gene-biological term associations from literature-supported statements describing functions of genes
Measurement: association by literature curation

Genes (34):
ABCA3, AICDA, ARF6, ATP2C1, BCL2, C1D, CD24, DIS3, DIS3L, EXOSC1, EXOSC10, EXOSC2, EXOSC3, EXOSC4, EXOSC5, EXOSC6, EXOSC7, EXOSC8, EXOSC9, HNRNPD, KHSRP, MIR29A, MPHOSPH6, MTREX, NUCLEOLIN,
PDCD6IP, PLD2, PLEC, PNPT1, RBM7, SDCBP, SETX, SKIC2, TLR4
